microRNA set: GO0045737 positive regulation of cyclin dependent protein kinase activity
Species: Mus musculus
Database: miEAA, miRWalk GO mature

microRNAs (16):
mmu-let-7b-5p, mmu-miR-122-5p, mmu-miR-124-3p, mmu-miR-133a-3p, mmu-miR-145a-5p, mmu-miR-150-5p, mmu-miR-15a-5p, mmu-miR-16-5p, mmu-miR-181a-5p, mmu-miR-195a-5p, mmu-miR-31-5p, mmu-miR-340-5p, mmu-miR-449a-5p, mmu-miR-503-5p, mmu-miR-758-3p, mmu-mir-98
